# acinus

Organism: Homo sapiens
Source: Harmonizome dataset GeneRIF Biological Term Annotations
Set type: biological term
Association: gene-biological term associations from literature-supported statements describing functions of genes
Measurement: association by literature curation

Genes (10):
- NGF (nerve growth factor)
- CTBP2 (C-terminal binding protein 2)
- SRPK2 (SRSF protein kinase 2)
- ACIN1 (apoptotic chromatin condensation inducer 1)
- API5 (apoptosis inhibitor 5)
- IL17RB (interleukin 17 receptor B)
- IL17B (interleukin 17B)
- CCNA1 (cyclin A1)
- AKT1 (AKT serine/threonine kinase 1)
- NFKB1 (nuclear factor kappa B subunit 1)
